# PMC4640532-pone.0142570.s002.xlsx-up Commone DEG 62-Unnamed 2

Organism: Homo sapiens
Source: Enrichr library Rummagene signatures
Set type: gene sets mined from supplementary tables of open-access papers
Resource: https://rummagene.com/

Labelled up (51):
ITM2C, CERS1, SMOC1, LCK, CD4, CD2, ZAP70, ICOS, LEF1, LPL, ADAMTS3, FYB1, RRM2B, PLIN1, ITK, ARPP21, ADAMTS10, FABP4, SOX13, DISP3, LCP2, CD3E, LRRC42, FBXL7, GSTT1,
RANBP3L, RORC, SYNE2, DNTT, LDLRAD3, GRAP2, CHGA, PLCG1, SH2D4A, CHRNA9, SLC25A29, STC2, MAP1A, LIX1, ILDR1, SLC22A3, TSHZ1, HECW1, SSTR2, ARAP2, CD247, ARRDC4, NINJ1, LPAR4, ANKRD6,
TRAT1

Study: PMC4640532
